Organism: Homo sapiens
Source: DisGeNET, curated associations
Class: Neoplastic Process

Associated genes (59):
- TP53 (tumor protein p53): score 0.70; CTD; 1 papers
- KIT (KIT proto-oncogene, receptor tyrosine kinase): score 0.42; CGI; 0 papers
- GJA1 (gap junction protein alpha 1): score 0.41; CTD; 1 papers
- NOTCH3 (notch receptor 3): score 0.40; CTD; 1 papers
- PTGS2 (prostaglandin-endoperoxide synthase 2): score 0.39; CTD; 3 papers
- HRAS (HRas proto-oncogene, GTPase): score 0.36; CTD; 7 papers
- AKT1 (AKT serine/threonine kinase 1): score 0.33; CTD; 1 papers
- AQP3 (aquaporin 3 (Gill blood group)): score 0.33; CTD; 1 papers
- ERCC2 (ERCC excision repair 2, TFIIH core complex helicase subunit): score 0.33; CTD; 1 papers
- TGFBR1 (transforming growth factor beta receptor 1): score 0.33; CTD; 1 papers
- XPA (XPA, DNA damage recognition and repair factor): score 0.33; CTD; 2 papers
- ERBB3 (erb-b2 receptor tyrosine kinase 3): score 0.32; CGI; 0 papers
- GLI2 (GLI family zinc finger 2): score 0.32; CTD; 1 papers
- KRT1 (keratin 1): score 0.32; CTD; 1 papers
- KRT17 (keratin 17): score 0.32; CTD; 1 papers
- PTCH1 (patched 1): score 0.32; CTD; 1 papers
- AIRE (autoimmune regulator): score 0.31; CTD; 1 papers
- PTK2B (protein tyrosine kinase 2 beta): score 0.31; CTD; 1 papers
- GYPA (glycophorin A (MNS blood group)): score 0.31; CTD; 1 papers
- IGF1 (insulin like growth factor 1): score 0.31; CTD; 1 papers
- MMP9 (matrix metallopeptidase 9): score 0.31; CTD; 1 papers
- NFE2L2 (NFE2 like bZIP transcription factor 2): score 0.31; CTD; 1 papers
- NOTCH1 (notch receptor 1): score 0.31; CTD; 1 papers
- ODC1 (ornithine decarboxylase 1): score 0.31; CTD; 2 papers
- TGFB1 (transforming growth factor beta 1): score 0.31; CTD; 1 papers
- XRCC3 (X-ray repair cross complementing 3): score 0.31; CTD; 2 papers
- ASIP (agouti signaling protein): score 0.30; CTD; 1 papers
- CASP8 (caspase 8): score 0.30; CTD; 1 papers
- CASP10 (caspase 10): score 0.30; CTD; 1 papers
- CEBPA (CCAAT enhancer binding protein alpha): score 0.30; CTD; 1 papers
- CSF3 (colony stimulating factor 3): score 0.30; CTD; 1 papers
- CSNK2A1 (casein kinase 2 alpha 1): score 0.30; CTD; 1 papers
- CSNK2A2 (casein kinase 2 alpha 2): score 0.30; CTD; 1 papers
- CSNK2B (casein kinase 2 beta): score 0.30; CTD; 1 papers
- EPHX1 (epoxide hydrolase 1): score 0.30; CTD; 1 papers
- ERBB4 (erb-b2 receptor tyrosine kinase 4): score 0.30; CTD; 1 papers
- FLT1 (fms related receptor tyrosine kinase 1): score 0.30; CTD; 1 papers
- GJB2 (gap junction protein beta 2): score 0.30; CTD; 1 papers
- GJB5 (gap junction protein beta 5): score 0.30; CTD; 1 papers
- GSTT1 (glutathione S-transferase theta 1): score 0.30; CTD; 1 papers
- HIF1A (hypoxia inducible factor 1 subunit alpha): score 0.30; CTD; 1 papers
- IGF1R (insulin like growth factor 1 receptor): score 0.30; CTD; 1 papers
- IL1A (interleukin 1 alpha): score 0.30; CTD; 1 papers
- IVL (involucrin): score 0.30; CTD; 1 papers
- KRT10 (keratin 10): score 0.30; CTD; 1 papers
- LORICRIN (loricrin cornified envelope precursor protein): score 0.30; CTD; 1 papers
- NOTCH2 (notch receptor 2): score 0.30; CTD; 1 papers
- NOTCH4 (notch receptor 4): score 0.30; CTD; 1 papers
- NPPA (natriuretic peptide A): score 0.30; CTD; 1 papers
- POLE (DNA polymerase epsilon, catalytic subunit): score 0.30; CGI; 0 papers
- PPARD (peroxisome proliferator activated receptor delta): score 0.30; CTD; 2 papers
- RELA (RELA proto-oncogene, NF-kB subunit): score 0.30; CTD; 1 papers
- SMO (smoothened, frizzled class receptor): score 0.30; CTD; 1 papers
- SOD2 (superoxide dismutase 2): score 0.30; CTD; 4 papers
- SP1 (Sp1 transcription factor): score 0.30; CTD; 1 papers
- TYR (tyrosinase): score 0.30; CTD; 1 papers
- HCAR3 (hydroxycarboxylic acid receptor 3): score 0.30; CTD; 1 papers
- POT1 (protection of telomeres 1): score 0.30; CTD; 1 papers
- HCAR2 (hydroxycarboxylic acid receptor 2): score 0.30; CTD; 1 papers

Disease: Skin Neoplasms
UMLS: C0037286
